GO term: regulation of ryanodine-sensitive calcium-release channel activity
Species: Rattus norvegicus
Database: Gene Ontology annotations
Description: Any process that modulates the activity of a ryanodine-sensitive calcium-release channel. The ryanodine-sensitive calcium-release channel catalyzes the transmembrane transfer of a calcium ion by a channel that opens when a ryanodine class ligand has been bound by the channel complex or one of its constituent parts.
Identifier: GO:0060314
Parent terms: is a regulation of transmembrane transporter activity; is a regulation of release of sequestered calcium ion into cytosol
Child terms with annotated genes: negative regulation of ryanodine-sensitive calcium-release channel activity (3)
Aspect: biological process
Evidence codes: IBA biological aspect of ancestor; ISS sequence or structural similarity

Genes annotated directly (4):
- Calm1 (calmodulin 1): involved in, ISS
- Calm2 (calmodulin 2): involved in, ISS
- Calm3 (calmodulin 3): involved in, ISS
- Selenon (selenoprotein N): involved in, IBA
